ERGIC1
Homo sapiens, miEAA, NPInter mature

microRNAs (38):
- hsa-miR-499a-3p
- hsa-miR-548p
- hsa-miR-548l
- hsa-miR-27b-3p
- hsa-miR-548n
- hsa-miR-1285-3p
- hsa-miR-568
- hsa-miR-541-3p
- hsa-miR-4317
- hsa-miR-219a-5p
- hsa-miR-106b-3p
- hsa-miR-521
- hsa-miR-377-3p
- hsa-miR-3119
- hsa-miR-586
- hsa-miR-590-3p
- hsa-miR-324-3p
- hsa-miR-1197
- hsa-miR-519e-3p
- hsa-miR-888-3p
- hsa-miR-4458
- hsa-miR-205-3p
- hsa-miR-542-3p
- hsa-miR-4500
- hsa-miR-22-3p
- hsa-miR-654-3p
- hsa-miR-548c-3p
- hsa-miR-340-3p
- hsa-miR-527
- hsa-miR-142-3p
- hsa-miR-515-3p
- hsa-miR-196b-3p
- hsa-miR-500a-3p
- hsa-miR-570-3p
- hsa-miR-136-3p
- hsa-miR-518a-3p
- hsa-miR-105-3p
- hsa-miR-3145-3p
